regulation of response to cytokine stimulus
Homo sapiens, Harmonizome dataset GO Biological Process Annotations 2023

Any process that modulates the rate, frequency, or extent of a response to cytokine stimulus. (Gene Ontology, GO_0060759)

Link: http://amigo.geneontology.org/amigo/term/GO_0060759
Set type: biological process
Association: gene-biological process associations from curated gene annotations
Measurement: association by literature curation

Genes (17):
- PARP9 (poly(ADP-ribose) polymerase family member 9)
- SH2B3 (SH2B adaptor protein 3)
- LRRC70 (leucine rich repeat containing 70)
- IFIH1 (interferon induced with helicase C domain 1)
- TLE5 (TLE family member 5, transcriptional modulator)
- IRAK1 (interleukin 1 receptor associated kinase 1)
- APOA1 (apolipoprotein A1)
- WNT5A (Wnt family member 5A)
- MAVS (mitochondrial antiviral signaling protein)
- MAPK7 (mitogen-activated protein kinase 7)
- TAF9 (TATA-box binding protein associated factor 9)
- CD24 (CD24 molecule)
- MAP2K5 (mitogen-activated protein kinase kinase 5)
- IRAK2 (interleukin 1 receptor associated kinase 2)
- KLF4 (KLF transcription factor 4)
- RIGI (RNA sensor RIG-I)
- DHX9 (DExH-box helicase 9)
